Organism: Arabidopsis thaliana
Source: Gene Ontology annotations
Aspect: biological process
Evidence codes: IMP mutant phenotype; ISS sequence or structural similarity

Genes annotated directly (2):
- DCP5 (decapping 5): involved in, IMP PMID:19855049
- DCP5-L (decapping 5-like protein): involved in, ISS

GO term: positive regulation of cytoplasmic mRNA processing body assembly
Any process that increases the rate, frequency, or extent of the aggregation, arrangement and bonding together of proteins and RNA molecules to form a cytoplasmic mRNA processing body.
Identifier: GO:0010606
Parent terms: is a regulation of cytoplasmic mRNA processing body assembly; is a positive regulation of organelle assembly
Regulates: positively regulates P-body assembly
